Set: PMC6520398-41467 2019 10148 MOESM7 ESM.xls-up gene-ENSG00000243667
Species: Homo sapiens
Database: Enrichr library Rummagene signatures
Study: PMC6520398
Set type: gene sets mined from supplementary tables of open-access papers
Resource: https://rummagene.com/

Labelled up (960):
A1BG, A1CF, AAK1, AARSD1, ABCB4, ABCB6, ABCG5, ABHD16A, ABI3, ACAD11, ACAP1, ACBD6, ACE, ACKR5, ACOT12, ACSM5, ACY1, ADAMDEC1, ADAMTSL2, ADAP1, ADAP2, ADCY4, ADH1A, ADH1B, ADH1C,
ADH4, ADORA2A, AGXT, AGXT2, AHSG, AIF1, AJM1, AKNA, AKR7A2, AKR7A3, AKR7L, ALAS2, ALB, ALDH8A1, ALDOB, ALG9, ALOX5AP, ALPL, AMACR, AMBP, ANG, ANGPT2, ANGPTL3, ANKHD1, ANKHD1-EIF4EBP3,
ANKRD23, ANKRD33B, ANKRD39, ANKRD9, ANTKMT, AOAH, AOC3, APLNR, APOA1, APOA4, APOA5, APOB, APOBR, APOC1, APOC2, AQP7, AQP7B, AQP7P3, AQP9, ARG1, ARHGAP15, ARHGAP8, ARHGAP9, ARHGEF15, ARHGEF18,
ARL2, ARL6IP4, ARMC7, AS3MT, ASGR1, ASGR2, ASPDH, ASPG, ATP5PO, ATP6V0C, ATP8B4, AVPR1A, BAAT, BABAM1, BATF2, BBS1, BCKDHA, BCL2L2, BCL6B, BEST1, BHLHE22, BIN2, BIRC7, BLK, BLOC1S3,
BOLA2, BOLA2B, BORCS8, BSCL2, BTK, C1QA, C1QB, C1QC, C1QTNF7, C2, C2CD4D, C3AR1, C4A, C4B, C4B_2, C5AR1, C6, C7, C8G, C8orf44-SGK3, C9, CACNA2D4, CADPS, CALCRL, CASTOR1,
CATSPERH, CBY3, CCDC107, CCDC198, CCL11, CCL13, CCL19, CCL21, CCL8, CCR4, CCR5, CCRL2, CD14, CD163, CD2, CD209, CD226, CD244, CD247, CD28, CD300A, CD300C, CD300E, CD300LB, CD300LF,
CD33, CD34, CD37, CD3D, CD3E, CD3G, CD4, CD48, CD5, CD52, CD53, CD7, CD72, CD74, CD79A, CD84, CD86, CD8B, CD8B2, CD93, CD96, CDC42EP1, CDH5, CDHR2, CDHR5,
CDRT4, CEBPB, CEBPD, CELF6, CFAP206, CFAP298, CFB, CFD, CHERP, CHIT1, CHKB, CHL1, CHRNA1, CHST1, CHST13, CHTF8, CHURC1-FNTB, CIITA, CILP, CLDN5, CLEC10A, CLEC12A, CLEC14A, CLEC1A, CLEC3B,
CLEC4A, CLEC4E, CLEC4G, CLEC5A, CLN3, CMKLR1, CNBD2, CNNM2, CNPY2, CNTD1, COL10A1, COLEC11, CORO7, COX4I2, COX6A1, CPA3, CPB2, CPN1, CPN2, CPNE5, CPT1B, CPXM1, CPZ, CR1, CR1L,
CRAMP1, CREB3L3, CRYBB1, CSF1R, CSF2RB, CSNK2B, CSTB, CTAGE1, CTAGE15, CTAGE4, CTAGE6, CTAGE8, CTAGE9, CTLA4, CTSD, CTSS, CTSW, CTXN1, CXCL10, CXCL13, CXCL16, CXCL9, CXCR3, CXCR5, CXCR6,
CYBB, CYP2A13, CYP2A6, CYP2A7, CYP2C18, CYP2C19, CYP2C9, CYP2D6, CYP2D7, CYP2E1, CYP3A5, CYP4A11, CYP4A22, CYP51A1, CYP8B1, CYSLTR2, CYTH4, DAO, DBNDD2, DCAF8, DDT, DDTL, DDX39B, DDX47, DENND1C,
DERPC, DES, DIABLO, DIPK2B, DKK2, DLL4, DNAJC4, DNAJC5B, DNASE1L3, DNLZ, DOC2B, DOK2, DPEP1, DPEP2, DPYS, DUSP23, DYNLT2, DYNLT2B, ECH1, ECSCR, EGLN2, EIF4EBP3, ELL3, EMC6, EMCN,
ENPP7, ERCC5, ESAM, EVA1B, EVI2A, EXOC3L1, F11, F12, F13A1, F2, F5, FAAP20, FABP4, FAM124B, FAM234A, FAM47E, FAM47E-STBD1, FAM78B, FASLG, FBXO10, FCER1A, FCER1G, FCGR1A, FCGR1BP, FCGR2A,
FCGR2B, FCGR2C, FCGR3A, FCGR3B, FCN1, FCN2, FCRL3, FCRL5, FCRL6, FERMT3, FGA, FGF14, FGR, FHL5, FITM1, FIZ1, FLT1, FMC1, FMC1-LUC7L2, FMO3, FN3K, FNTB, FOLR2, FOLR3, FOXD1,
FOXP3, FPR2, FPR3, FTCD, FTH1, FUT7, FXYD1, GADD45GIP1, GAPT, GBP4, GBP5, GBP7, GCOM1, GET4, GIMAP1, GIMAP4, GIMAP5, GIMAP6, GIMAP7, GIMAP8, GJA4, GLIPR2, GLT1D1, GLYAT, GMFG,
GNG10, GNGT2, GPBAR1, GPR146, GPR171, GPR174, GPR18, GPR183, GPR34, GPR37L1, GPR4, GPR65, GPR82, GPR84, GPT, GRAP, GRAPL, GSTA1, GSTA2, GSTA3, GSTA5, GYS2, GZMA, GZMB, GZMH,
GZMK, H3-3A, H3-5, HABP2, HAMP, HAO2, HAUS7, HAVCR2, HBA1, HBA2, HBB, HBD, HCK, HCLS1, HCST, HIGD1B, HIRA, HJV, HK3, HLA-DMA, HLA-DMB, HLA-DQA1, HLA-DQA2, HLA-DQB1, HLA-DQB2,
HLA-DRA, HLA-DRB1, HLA-DRB3, HLA-DRB4, HLA-DRB5, HNF4A, HOPX, HOXC4, HP, HPGDS, HPR, HPX, HRG, HSD11B1, HSD17B13, HSD17B6, HSPA12B, HTR2B, IBSP, ICOS, IDS, IFI30, IFITM1, IFITM3, IGF1,
IGF2, IGFALS, IGFLR1, IGLL1, IGLL5, IGSF6, IL10, IL10RA, IL18RAP, IL2RB, IL2RG, IL3RA, IL4I1, INAFM1, INHBC, IRF4, IRF7, IRF8, IRF9, ITGAL, ITGAM, ITGAX, ITGB7, ITIH1, ITIH2,
ITIH3, ITIH4, ITK, JAML, JCHAIN, JMJD7, JMJD7-PLA2G4B, JUND, KCNA3, KCNC4, KCNE3, KCNJ14, KCNMB1, KCNN3, KCNRG, KDR, KIAA0408, KIAA1755, KLC1, KLHL6, KLRB1, LAG3, LAMP5, LAPTM5, LAX1,
LCK, LCP2, LDLRAD2, LGALS4, LGALS9, LGALS9B, LGALS9C, LILRA1, LILRA2, LILRA3, LILRA4, LILRA5, LILRA6, LILRB1, LILRB2, LILRB5, LIMD2, LIN37, LLPH, LOXHD1, LRFN4, LRRC14B, LRRC25, LRRC37A, LRRC37A2,
LRRC37A3, LRRC37B, LSM12, LSMEM2, LSP1, LST1, LUC7L2, LY86, LYL1, LYVE1, LYZ, MAFB, MAP1S, MAP4K1, MARCO, MASP2, MAT1A, MCRIP1, MCRIP2, MDP1, MED26, MEI1, MEMO1, MIA2, MICOS10,
MINDY4, MLLT1, MLST8, MMP11, MMP23B, MMP9, MMRN1, MNDA, MRPL30, MRPL38, MRPS17, MS4A4A, MS4A4E, MS4A6A, MS4A6E, MSANTD3-TMEFF1, MT1X, MT2A, MTCL3, MTCP1, MTERF1, MTFP1, MTG1, MTHFS, MUSTN1,
MYADML2, MYH11, MYO1F, MYO1G, MYZAP, MZT2A, MZT2B, NAA60, NAT8, NAT8B, NCF1, NCF1B, NCF1C, NCF4, NCKAP1L, NDST2, NDUFA11, NDUFA7, NDUFA9, NDUFB8, NEDD8, NHEJ1, NHSL2, NKG7, NKX6-2,
NLRC3, NLRC4, NLRP12, NME1, NME1-NME2, NME2, NME2P1, NOS3, NOVA2, NPC1L1, NPL, NPRL3, NPW, NR1I2, NR1I3, NR2C2, NR2F6, NRN1L, NT5C1B, NT5C1B-RDH14, NUGGC, OIT3, OMD, OR51E1, ORM1,
ORM2, OSCAR, OSM, OTC, P2RX1, P2RX7, P2RY12, P2RY13, P2RY14, PAH, PAM16, PARVG, PCDH12, PCDH17, PCK1, PDCD1, PDE1B, PDE6G, PDF, PDLIM2, PDXP, PERM1, PET100, PET117, PGLS,
PGLYRP2, PHC1, PHKG1, PIK3CG, PILRB, PIPOX, PLA1A, PLA2G2A, PLA2G4B, PLCB2, PLD4, PLEK, PLG, PLLP, PLN, PLVAP, PLXNC1, PMF1, PMF1-BGLAP, PNMA8B, POLR2M, PON1, POU2F2, PPAN, PPAN-P2RY11,
PPBP, PPDPF, PRAF2, PRAM1, PRAP1, PRELP, PREX2, PRF1, PRG4, PRKCB, PRND, PROC, PRODH2, PRORP, PROZ, PRR29, PRR36, PRR5, PRR7, PSMA1, PSMA2, PSMA6, PSMD9, PSTPIP1, PTCD1,
PTGES3L-AARSD1, PTH1R, PTP4A3, PTPMT1, PTPN7, PTPRC, PXMP2, PYCR2, PYHIN1, PZP, RAB43, RAB4B, RAB5C, RAB5IF, RABGEF1, RAD51D, RAMP2, RAMP3, RAPGEF6, RARRES2, RASA4, RASA4B, RASAL3, RASD2, RASGRP2,
RASGRP4, RASL10A, RAVER1, RBM34, RBM4, RBP4, RBX1, RDH16, RENBP, RFNG, RGS1, RGS18, RNASE1, RNASE2, RNASE3, RNASE6, RNASEK, RNASET2, RNF31, RNPS1, ROBO4, RPL17, RPL18A, RPL26, RPL26L1,
RPL36A, RPL39, RPS10, RPS15A, RPS28, RSKR, RSPH9, RTEL1, RTN4RL2, RWDD3, S1PR2, S1PR4, SAMSN1, SARNP, SARS2, SASH3, SCARF1, SCIMP, SCLY, SCML4, SDHAF2, SDS, SELP, SEPTIN1, SERINC5,
SERPINA1, SERPINA10, SERPINA6, SERPINC1, SERPIND1, SERPINF2, SERPING1, SGCA, SGK3, SH2B2, SH2D1A, SH2D2A, SH2D3C, SH3BGRL3, SHANK3, SHB, SHFL, SIGLEC1, SIGLEC10, SIGLEC11, SIGLEC14, SIGLEC16, SIGLEC24P, SIGLEC5, SIGLEC6,
SIGLECL1, SIT1, SLA, SLA2, SLAMF1, SLAMF6, SLAMF7, SLAMF8, SLC10A1, SLC11A1, SLC13A4, SLC15A3, SLC22A1, SLC22A10, SLC22A25, SLC22A7, SLC22A9, SLC25A10, SLC25A47, SLC2A5, SLC39A3, SLC4A5, SLC5A10, SLC6A1, SLC7A7,
SLCO2B1, SLIT1, SLITRK2, SLX1A, SLX1B, SLX4IP, SMIM10L1, SMLR1, SNRPN, SNURF, SNX20, SOCS1, SOX17, SOX18, SPAAR, SPECC1L, SPI1, SPIB, SPN, SRL, SRXN1, STAB1, STAP1, STBD1, STIMATE,
STRADA, STXBP2, SUCNR1, SULT1B1, SYVN1, TAGAP, TAL1, TASL, TATDN2, TAX1BP3, TBC1D10A, TBC1D10C, TECR, TESK1, TESPA1, TFR2, THEMIS, TIE1, TIFAB, TIGIT, TLCD2, TLDC2, TLR7, TLR8, TM4SF4,
TM4SF5, TMBIM4, TMC8, TMEFF1, TMEM140, TMEM150B, TMEM160, TMEM163, TMEM200C, TMEM233, TMEM273, TMEM35B, TMEM88, TMIGD3, TNFRSF13C, TNFRSF4, TNFSF13, TNFSF13B, TNFSF8, TOMM5, TPSAB1, TPSB2, TRAPPC5, TRIM34, TRIOBP,
TSPAN32, TSPAN7, TTC4, TUBA8, TUBB1, TUBB3, TUT1, TVP23A, TWF2, TXNDC5, TYMP, TYROBP, U2AF1L4, UBASH3A, UBD, UBE2F, UGT1A1, UGT2B10, UGT2B11, UGT2B15, UGT2B17, UGT2B28, UGT2B4, UGT2B7, UQCR11,
USHBP1, VAMP2, VASH1, VCAM1, VIL1, VKORC1, VPS33A, VSIG4, VTN, VWF, WAS, WBP1, WDFY4, WDR45, WNT2B, XCL1, XCL2, XCR1, XPNPEP2, ZAP70, ZBP1, ZBTB12, ZBTB16, ZFP92, ZGPAT,
ZNF23, ZNF296, ZNF358, ZNF366, ZNF385C, ZNF410, ZNF575, ZNF683, ZNF709, ZNF831
